Organism: Homo sapiens
Source: Enrichr library Rummagene transcription factors
Set type: gene sets mined from supplementary tables of open-access papers
Resource: https://rummagene.com/

Genes (37):
TUBB1, SRRM2, HBA2, SYNE2, PLEC, AHNAK, ITGA2B, F13A1, CD74, HBD, PTGS1, HBB, SH3BGRL2, PRKAR2B, LIMS1, PF4V1, SMCHD1, RPL13A, DDX5, RPLP2, SPARC, PF4, EEF2, TXNIP, VCL,
MTURN, MYL9, EEF1A1, SORL1, CLU, EEF1A1P5, PPBP, TAGLN2, HBA1, CAVIN2, RPL19, NRGN

Gene set: PMC9924941-ACEL-22-e13749-s002.xlsx-ST12 Component Genes DE-Unnamed 0 KLF6
Study: PMC9924941
